Kinase: EPHA2 (EPH receptor A2)
Organism: Homo sapiens
Source: PTMsigDB
Category: kinase substrate sites from in vitro kinase-to-phosphosite screens

Substrates and sites (56):
- ARHGAP5 (Rho GTPase activating protein 5): Y1109
- BAIAP2L1 (BAR/IMD domain containing adaptor protein 2 like 1): Y163
- BCAR1 (BCAR1 scaffold protein, Cas family member): Y280
- CCDC6 (coiled-coil domain containing 6): Y134
- CDK11B (cyclin dependent kinase 11B): Y449
- CFAP97 (cilia and flagella associated protein 97): Y292
- CLTC (clathrin heavy chain): Y1477
- CTNND1 (catenin delta 1): Y257
- DDR2 (discoidin domain receptor tyrosine kinase 2): Y481
- DIDO1 (death inducer-obliterator 1): Y1700
- DYNC1LI1 (dynein cytoplasmic 1 light intermediate chain 1): Y197
- DYNC1LI2 (dynein cytoplasmic 1 light intermediate chain 2): Y107
- EEF1AKMT4 (EEF1A lysine methyltransferase 4): Y25
- EEF2 (eukaryotic translation elongation factor 2): Y671
- EPHA2 (EPH receptor A2): Y921; Y930; Y588; Y628; Y772; Y735
- FASN (fatty acid synthase): Y2454
- FLNA (filamin A): Y373
- G6PD (glucose-6-phosphate dehydrogenase): Y112
- GYG1 (glycogenin 1): Y315
- HNRNPC (heterogeneous nuclear ribonucleoprotein C): Y113
- HNRNPL (heterogeneous nuclear ribonucleoprotein L): Y92
- HSP90AB1 (heat shock protein 90 alpha family class B member 1): Y484
- HSP90B1 (heat shock protein 90 beta family member 1): Y677
- IPO8 (importin 8): Y598
- IRS2 (insulin receptor substrate 2): Y632
- LMNA (lamin A/C): Y211
- LRBA (LPS responsive beige-like anchor protein): Y1110
- MATR3 (matrin 3): Y773
- MOB1B (MOB kinase activator 1B): Y26
- MYO1E (myosin IE): Y971
- NUCLEOLIN (nucleolin multifunctional protein): Y462
- PABPC1 (poly(A) binding protein cytoplasmic 1): Y291; Y297
- PARD3 (par-3 family cell polarity regulator): Y1043
- PCYOX1 (prenylcysteine oxidase 1): Y421
- POLR2B (RNA polymerase II subunit B): Y845
- PPFIBP1 (PPFIB scaffold protein 1): Y798
- PPP5C (protein phosphatase 5 catalytic subunit): Y119
- PRKCD (protein kinase C delta): Y630
- PRKDC (protein kinase, DNA-activated, catalytic subunit): Y4046
- PRRC2B (proline rich coiled-coil 2B): Y1141
- PSMA2 (proteasome 20S subunit alpha 2): Y57
- PSMD9 (proteasome 26S subunit, non-ATPase 9): Y41
- RBM17 (RNA binding motif protein 17): Y214
- RFC2 (replication factor C subunit 2): Y34
- RPAP3 (RNA polymerase II associated protein 3): Y90
- RPL7 (ribosomal protein L7): Y82
- RRM1 (ribonucleotide reductase catalytic subunit M1): Y232
- SF3A3 (splicing factor 3a subunit 3): Y479
- SLC39A10 (solute carrier family 39 member 10): Y596
- SPTBN1 (spectrin beta, non-erythrocytic 1): Y493
- SPTLC2 (serine palmitoyltransferase long chain base subunit 2): Y557
- SSRP1 (structure specific recognition protein 1): Y441
- STK4 (serine/threonine kinase 4): Y433
- TLN1 (talin 1): Y127
- TXNL4B (thioredoxin like 4B): Y146
- UPF3B (UPF3B regulator of nonsense mediated mRNA decay): Y117
